# regulation of NLRP3 inflammasome complex assembly

Organism: Mus musculus
Source: Gene Ontology annotations
Aspect: biological process
Evidence codes: IMP mutant phenotype

Any process that modulates the frequency, rate or extent of NLRP3 inflammasome complex assembly.

Genes annotated directly (2):
- Eif2ak2 (eukaryotic translation initiation factor 2-alpha kinase 2): involved in, IMP PMID:22801494
- Kcnk13 (potassium channel, subfamily K, member 13): involved in, IMP PMID:35353387

Further genes annotated to more specific terms (57):
- Mapk8 (mitogen-activated protein kinase 8)
- Ddx3x (DEAD box helicase 3, X-linked)
- P2rx7 (purinergic receptor P2X, ligand-gated ion channel, 7)
- Abhd17a (abhydrolase domain containing 17A)
- Marchf5 (membrane associated ring-CH-type finger 5)
- Btk (Bruton agammaglobulinemia tyrosine kinase)
- Trim30a (tripartite motif-containing 30A)
- Lats2 (large tumor suppressor 2)
- Ppp2ca (protein phosphatase 2 (formerly 2A), catalytic subunit, alpha isoform)
- Atat1 (alpha tubulin acetyltransferase 1)
- Casp1 (caspase 1)
- Gnas (GNAS complex locus)
- Or6a2 (olfactory receptor family 6 subfamily A member 2)
- Mefv (Mediterranean fever)
- Trem2 (triggering receptor expressed on myeloid cells 2)
- Cptp (ceramide-1-phosphate transfer protein)
- Tlr9 (toll-like receptor 9)
- Nek9 (NIMA (never in mitosis gene a)-related expressed kinase 9)
- Nek7 (NIMA (never in mitosis gene a)-related expressed kinase 7)
- Tlr6 (toll-like receptor 6)
- Znfx1 (zinc finger, NFX1-type containing 1)
- Igtp (interferon gamma induced GTPase)
- Gbp5 (guanylate binding protein 5)
- Dhx33 (DEAH-box helicase 33)
- Nlrp3 (NLR family, pyrin domain containing 3)
- Myd88 (myeloid differentiation primary response gene 88)
- Abhd8 (abhydrolase domain containing 8)
- Hspa8 (heat shock protein family A (Hsp70) member 8)
- Nlrc3 (NLR family, CARD domain containing 3)
- Ptpn22 (protein tyrosine phosphatase, non-receptor type 22 (lymphoid))
- Tlr4 (toll-like receptor 4)
- Brcc3dc (BRCA1/BRCA2-containing complex, subunit 3, domain containing)
- Casp4 (caspase 4, apoptosis-related cysteine peptidase)
- Zdhhc1 (zinc finger, DHHC domain containing 1)
- Plcg2 (phospholipase C, gamma 2)
- Zdhhc5 (zinc finger, DHHC domain containing 5)
- Trim31 (tripartite motif-containing 31)
- Usp50 (ubiquitin specific peptidase 50)
- Lamp2 (lysosomal-associated membrane protein 2)
- Prkd1 (protein kinase D1)
- Brcc3 (BRCA1/BRCA2-containing complex, subunit 3)
- Irgm1 (immunity-related GTPase family M member 1)
- Mavs (mitochondrial antiviral signaling protein)
- Fam120a (family with sequence similarity 120, member A)
- Cd36 (CD36 molecule)
- Fbxl2 (F-box and leucine-rich repeat protein 2)
- Sirt2 (sirtuin 2)
- Csnk1a1 (casein kinase 1, alpha 1)
- Lats1 (large tumor suppressor)
- Irgm2 (immunity-related GTPase family M member 2)
- Zdhhc12 (zinc finger, DHHC domain containing 12)
- Kcnk6 (potassium inwardly-rectifying channel, subfamily K, member 6)
- Trim65 (tripartite motif-containing 65)
- Stmp1 (short transmembrane mitochondrial protein 1)
- Casr (calcium-sensing receptor)
- Adcy7 (adenylate cyclase 7)
- Mark4 (MAP/microtubule affinity regulating kinase 4)

Identifier: GO:1900225
Synonyms: regulation of NALP3 inflammasome complex assembly
Parent terms: is a regulation of protein-containing complex assembly; part of regulation of inflammasome-mediated signaling pathway
Regulates: regulates NLRP3 inflammasome complex assembly
Child terms with annotated genes: negative regulation of NLRP3 inflammasome complex assembly (20); positive regulation of NLRP3 inflammasome complex assembly (40)
